Organism: Rattus norvegicus
Source: Gene Ontology annotations
Aspect: cellular component
Evidence codes: IEA electronic annotation; ISO sequence orthology

Genes annotated directly (1):
- Fasn: part of, IEA; ISO

GO term: fatty acid synthase complex
A multienzyme complex that catalyses the synthesis of fatty acids from acetyl CoA.
Identifier: GO:0005835
Synonyms: cytosolic FAS complex; cytosolic fatty acid synthase complex; cytosolic type I FAS complex; cytosolic type I fatty acid synthase complex; FAS complex; fatty acid synthetase complex
Parent terms: is a intracellular protein-containing complex; is a catalytic complex
